Ullrich congenital muscular dystrophy 1C
Rattus norvegicus, Alliance of Genome Resources disease annotations

An Ullrich congenital muscular dystrophy characterized by generalized muscle weakness and striking hypermobility of distal joints in conjunction with variable contractures of more proximal joints and normal intelligence that has material basis in homozygous or heterozygous mutation in the COL6A3 gene on chromosome 2q37.

Identifier: DOID:0060943
Synonyms: UCMD1C
Parent terms: is a Ullrich congenital muscular dystrophy
Evidence codes: IEA electronic annotation

Associated genes (1):
- Col6a3 (collagen type VI alpha 3 chain): implicated via orthology, IEA based on COL6A3 (Hsa)
